Organism: Homo sapiens
Source: Enrichr library PFOCR Pathways 2023
Set type: genes read from a pathway figure of a published paper
Resource: https://pfocr.wikipathways.org/

Genes (27):
AAR2, APC, BAMBI, BMP2, CD7, CDK2, CDK4, CDK7, DAXX, E2F4, FST, IFNG, MDM2, MYC, NODAL, ORC2, ORC6, PCNA, PITX2, RAD21, RGMA, RHOA, SKP2, SMAD2, SMAD3,
SMAD4, SMC3

Gene list: PMC7755476 F11
Study: PMC7755476
